Disease: Leber congenital amaurosis 7
Species: Rattus norvegicus
Database: Alliance of Genome Resources disease annotations
Description: A Leber congenital amaurosis that has material basis in mutation in the CRX gene on chromosome 19q13.
Identifier: DOID:0110333
Synonyms: LCA7
Parent terms: is a monogenic disease; is a Leber congenital amaurosis
Evidence codes: IEA electronic annotation

Associated genes (1):
- Crx (cone-rod homeobox): implicated via orthology, IEA based on CRX (Hsa), Crx (Mmu)
